Organism: Saccharomyces cerevisiae S288C
Source: Saccharomyces Genome Database phenotype annotations

Genes whose perturbation gives this phenotype (4):
- ARP2 (actin-related protein 2): null, heterozygous diploid, 5-20% of cells have multiple (2-4) large buds, each containing a nucleus PMID:1729653
- BUD4 (Bud4p): null, classical genetics, alpha-factor block release, accumulation of binucleate, bi-budded cells that do not resolve with zymolyase treatment PMID:22185758
- ERO1 (ER oxidoreductin): conditional, classical genetics, restrictive temperature (37°C) PMID:17562790
- SDA1 (Sda1p): conditional, classical genetics, elevated temperature (37°C), At the arrest 90% of the 17% large-budded cells do not separate properly after zymolyase treatment,  PMID:10704371; overexpression, classical genetics, alpha-factor block release PMID:10704371

Phenotype: cytokinesis: delayed
The division of the cytoplasm and the plasma membrane of a cell and its separation into two daughter cells.
